Organism: Homo sapiens
Source: miEAA, GO Annotations indirect mature

microRNAs (78):
hsa-miR-1-3p hsa-miR-1225-3p hsa-miR-1233-3p hsa-miR-124-3p hsa-miR-125b-5p hsa-miR-1292-3p hsa-miR-1295b-5p hsa-miR-130b-5p hsa-miR-1471 hsa-miR-147a hsa-miR-155-5p hsa-miR-186-3p hsa-miR-186-5p hsa-miR-1912-3p hsa-miR-1913 hsa-miR-192-5p hsa-miR-19b-1-5p hsa-miR-21-5p hsa-miR-215-5p hsa-miR-223-3p hsa-miR-223-5p hsa-miR-297 hsa-miR-302b-5p hsa-miR-302d-5p hsa-miR-3121-3p
hsa-miR-3136-5p hsa-miR-320a-3p hsa-miR-320b hsa-miR-320c hsa-miR-320d hsa-miR-324-3p hsa-miR-326 hsa-miR-335-5p hsa-miR-340-3p hsa-miR-342-3p hsa-miR-377-3p hsa-miR-378b hsa-miR-3922-5p hsa-miR-4313 hsa-miR-4429 hsa-miR-4439 hsa-miR-4513 hsa-miR-454-3p hsa-miR-4719 hsa-miR-4753-3p hsa-miR-4773 hsa-miR-4780 hsa-miR-4781-3p hsa-miR-500b-3p hsa-miR-505-5p
hsa-miR-526b-5p hsa-miR-548az-5p hsa-miR-548t-5p hsa-miR-561-5p hsa-miR-567 hsa-miR-577 hsa-miR-589-3p hsa-miR-595 hsa-miR-6069 hsa-miR-6728-3p hsa-miR-6807-5p hsa-miR-6818-5p hsa-miR-6819-3p hsa-miR-6827-3p hsa-miR-6855-3p hsa-miR-6857-3p hsa-miR-6867-5p hsa-miR-6877-3p hsa-miR-6882-3p hsa-miR-6887-3p hsa-miR-6895-3p hsa-miR-7-5p hsa-miR-7108-3p hsa-miR-7109-3p hsa-miR-8485
hsa-miR-9-5p hsa-miR-92a-3p hsa-miR-943

microRNA set: positive regulation of cell division (GO:0051781)
